metanephric cap mesenchymal cell proliferation involved in metanephros development
Bos taurus, Gene Ontology annotations

The multiplication or reproduction of metanephric cap mesenchymal cells, resulting in the expansion of the cell population. A metanephric cap mesenchymal cell is a mesenchymal cell that has condensed with other mesenchymal cells surrounding the ureteric bud tip.

Identifier: GO:0090094
Parent terms: is a mesenchymal cell proliferation; is a cell proliferation involved in metanephros development; part of metanephric cap morphogenesis
Aspect: biological process
Evidence codes: IEA electronic annotation

Genes annotated directly (1):
- OSR1 (odd-skipped related transcription factor 1): involved in, IEA
